Organism: Homo sapiens
Source: Alliance of Genome Resources disease annotations
Evidence codes: IAGP association of genotype and phenotype

Associated genes (1):
- LMF1: implicated, IAGP

Disease: familial lipase maturation factor 1 deficiency
A familial chylomicronemia syndrome characterized by hypertriglyceridemia, chylomicronemia, and decreased lipase activity that has material basis in homozygous mutation in the LMF1 gene on chromosome 16p13.3.
Identifier: DOID:0111422
Synonyms: combined lipase deficiency; familial LMF1 deficiency; lipoprotein lipase deficiency with hepatic triglyceride lipase deficiency; LMF1-related condition; LMF1-RELATED DISORDERS; Lpl And Hl Deficiency
Parent terms: is a autosomal recessive disease; is a familial chylomicronemia syndrome
